microRNA set: Ints9
Species: Mus musculus
Database: miEAA, miRTarBase mature

microRNAs (1):
- mmu-miR-124-3p
